# GATAD2B (GATA zinc finger domain containing 2B)

Organism: Homo sapiens
Source: ChEA3 tissue library, pancreas
Content: genes co-expressed with the factor in samples of this tissue

Co-expressed genes (300):
EP300, ATXN7, USF3, CTD-2339M3.1, PHF21A, YLPM1, PSMD8P1, PRDM2, KMT2C, SCAF4, SPEN, BTBD18, NPM1P30, RP11-382B18.5, SETD2, ASH1L, AC069063.2, MASP2, RFX7, BRD7P4, ASB15, RP11-332O19.2, RP11-274B21.1, EEF1B2P7, RP11-573M3.3,
RP11-1113L8.6, RP11-247I13.6, TRIM33, RPRD2, SH3BP5, RP11-383J24.2, CHD2, AC004893.10, RP11-393I2.2, DAO, IFNNP, FKBP1AP2, FCF1P4, SOX5, AAK1, CTD-2010I16.1, HELZ, CLIP3, CIR1P2, RBBP6, LHFPL7, HIVEP1, DDX18P1, MAPK6P3, CNOT4,
PCM1, SPRED3, NPIPB6, IKZF4, NCOA6, RP11-12A20.11, RP11-927P21.12, BACH2, NUP214, NLRP11, RP11-640N20.5, RP11-713H12.2, KMT2A, SLC10A5, MFSD1P1, EMSY, POU2F1, RP11-697H9.5, SSX7, RICTOR, XRN1, RP11-340C20.3, TSTD2, RLIMP1, BRCC3P1,
ANKRD17, SUMO2P8, LMOD2, RP11-157L3.6, KLF7, RP11-289A15.1, PRR14L, INO80D, MBD5, RPL12P20, RP11-537I16.2, LCOR, GS1-115G20.2, KANSL1, MTND2P2, RP11-271K11.5, REV3L, PIAS1, RPL31P20, CALM2P2, MTND5P26, RP11-82O19.2, TPM3P1, WAC, RNF32,
NUTM2HP, MLLT10, RP11-568G11.4, CYB5D1, TAC4, COX6CP13, ATP5MFP6, OCLM, BRAF, GPR75, JMJD1C, PHC3, RP3-453I5.2, SLC24A1, TET2, PBOV1, ABI2, ZC3H6, CTC-421K24.1, NPIPB4, FAM167A, RBM33, CEP68, RP11-301M17.2, KAT6A,
PTH2R, MTCO1P17, PCLO, RP11-571F15.2, ZNF101P2, RP11-834C11.7, MARF1, SMG1, RP1-130L23.1, BCOR, GLI3, RP11-529H22.1, VEZF1, NCOA1, GS1-531I17.2, RP11-395I6.1, DENND4A, GABRB2, OLA1P1, RPL36AP48, C3orf49, PER3, PDS5B, LATS1, SUMO2P14,
TENM1, DNAJC19P5, ATXN2, DSCAM, SNRPEP9, VN1R17P, CYCSP22, HSPD1P11, RP11-382A20.1, DDX18P5, MTRNR2L5, NHLRC2, TAS2R15P, MAMLD1, SYF2P2, ZNF507, AC131056.6, AMMECR1LP1, HNRNPRP1, ZNF292, MTRNR2L8, ETV6, RUNX1T1, POU6F2, KMT2E,
RP11-648L3.1, MTND4P14, CFAP144P1, RP11-30B1.1, RP11-362B23.1, PDZK1P1, LRRTM2, WNK1, RP11-927P21.6, GPR135, RP11-425D10.1, NIPBL, POM121C, SOS1, MTND6P5, MTND5P2, RP11-587P21.1, SETD5, RP11-814E24.3, AGO2, RP11-312B8.2, MTND5P14, CTD-2325K12.1, MTCO1P19, MTCYBP32,
RPS12P27, EIF4BP5, GPRIN3, RP11-392O18.2, HADHAP1, ZNF655, CYP2T1P, NIFKP8, MTRNR2L12, RP11-392A14.9, MTCO3P44, RP11-182I10.1, ANKHD1, USP24, AC007237.2, OTUD4, TIGIT, PCDHGB3, SUPT20H, RFKP1, HMGB3P7, HMGB1P23, MTND1P11, AC063976.1, CTD-2560C21.1,
ARID2, OMG, ZNF462, RPL7P57, TNRC6B, RP11-467I20.4, RP11-712B9.6, CACNA1C, HIVEP2, AIG1P1, RP11-210H10__A.1, GPATCH8, PER2, UBN2, FABP5P5, RP11-986G18.3, RSL24D1P8, MTND4P34, HIPK2, SMG7, RP11-972K6.1, UBQLN1P1, RP3-425C14.7, RP11-478C6.4, DNAJB7,
CBLL2, HSPE1P28, CLASP1, RP11-568J23.7, SIMC1, RP11-463C14.1, AP000662.9, AC005588.2, AURKAP1, WDFY2, PHF3, RP11-759A9.2, MTCYBP3, MTRNR2L10, ZNF571, CTA-298G8.2, PRRC2C, ZNF275, CBLL1, RPL23AP34, CTD-2562G15.2, RP11-17P16.2, RP11-359I18.1, ELL2, RP11-526D8.11,
MTCO3P2, SIN3A, RP11-1113C11.2, NF1, RP11-113D19.9, TMOD1, LINC01347, AC008074.1, BP-21201H5.1, ODAD4, EIF4BP2, RP11-384L8.2, GRIA3, AFF1, CYP2C8, RAB7A, SLC35F4, IDI2, RP11-34H11.6, BRD10, RP11-582E3.5, GPATCH2L, ARID1B, ZNF746, RP11-316K19.3
